GO term: vesicle
Species: Macaca mulatta
Database: Gene Ontology annotations
Description: Any small, fluid-filled, spherical organelle enclosed by membrane.
Identifier: GO:0031982
Parent terms: is a membrane-bounded organelle
Child terms with annotated genes: vesicle membrane (856); vesicle lumen (25); intracellular vesicle (1749); extracellular vesicle (96)
Aspect: cellular component
Further genes annotated only to more specific terms: 1745
Evidence codes: IBA biological aspect of ancestor; IEA electronic annotation; ISS sequence or structural similarity

Genes annotated directly (6):
- COMT (catechol-O-methyltransferase): is active in, IEA
- CAMP (cathelicidin antimicrobial peptide): located in, IEA; ISS
- ABCC2 (ATP binding cassette subfamily C member 2): is active in, IEA
- IBSP (integrin binding sialoprotein): located in, ISS
- DPP7 (dipeptidyl peptidase 7): part of, IEA | is active in, IBA
- VAMP2 (vesicle associated membrane protein 2): located in, ISS

Genes annotated directly: located in, IEA (76):
AHNAK, AKT1, ALS2, ANO5, ANXA7, APPL2, ARHGEF2, ATP13A2, CALM3, CD63, CD81, CETP, CHMP4B, CLEC16A, CYB561D2, DCTN2, DYNC1I1, DYNC1I2, GPRC5A, GRN, HAS2, IL1RN, KCNE3, KCNN4, KIF5B,
KIF9, LAMP3, LGR6, LOC695887, LZTS2, MAP2K1, MVB12A, MVB12B, NOD2, NPC1, PICALM, PIK3C2A, PKD1, PRKCZ, PRRT2, RAB11A, RAB29, RAB32, RAB34, RAB38, RAB39B, RAB3A, RAB3B, RAB3C, RAB4A,
RHOA, RIN3, RIPK2, SLC1A1, SLC1A2, SLC24A4, SLC2A1, SLC30A7, SLC41A1, SNX1, SRI, STX10, STX5, STX6, STX7, STX8, SYT11, TF, TRAPPC4, TSPAN1, UEVLD, VAMP8, VAPA, VPS26A, WDFY2,
WDR54

Genes annotated directly: is active in, IBA (13):
- ABO (ABO, alpha 1-3-N-acetylgalactosaminyltransferase and alpha 1-3-galactosyltransferase)
- LOC703642 (cystatin-S)
- CST3 (cystatin C)
- SLC34A1 (solute carrier family 34 member 1)
- GLT6D1 (glycosyltransferase 6 domain containing 1)
- A3GALT2 (alpha 1,3-galactosyltransferase 2)
- SLC34A3 (solute carrier family 34 member 3)
- LOC106995530 (cystatin-SA)
- ACRV1 (acrosomal vesicle protein 1)
- CST5 (cystatin D)
- SLC34A2 (solute carrier family 34 member 2)
- YKT6 (YKT6 v-SNARE homolog)
- DNAJC6 (DnaJ heat shock protein family (Hsp40) member C6)

Genes annotated directly: colocalizes with, IEA (4):
CORO1C, MYO5A, SNAP25, SYBU

Genes annotated directly: is active in, IBA | located in, IEA (5):
CD2AP, GAK, GIGYF2, PACRG, PLA2G4F
